# CCT8

Organism: Saccharomyces cerevisiae
Source: YeastEnrichr library PPI Hubs BioGRID 2018
Set type: interaction partners of the named gene

Genes (62):
- TOR2 (phosphatidylinositol kinase-related protein kinase TOR2)
- BUL2 (ubiquitin-ubiquitin ligase BUL2)
- GDH1 (glutamate dehydrogenase (NADP(+)) GDH1)
- KIC1 (putative serine/threonine protein kinase KIC1)
- RVB1 (RuvB family ATP-dependent DNA helicase pontin)
- SAM50 (SAM complex subunit SAM50)
- DSN1 (MIND complex subunit DSN1)
- PMP1 (proteolipid ATPase)
- PSA1 (mannose-1-phosphate guanylyltransferase)
- ARO1 (pentafunctional protein ARO1p)
- UFD4 (putative ubiquitin-protein ligase UFD4)
- ESA1 (NuA4 histone acetyltransferase complex catalytic subunit ESA1)
- TOM1 (E3 ubiquitin-protein ligase TOM1)
- SGF73 (deubiquitination module subunit SGF73)
- SUP35 (translation termination factor GTPase eRF3)
- SCP160 (Scp160p)
- SPB4 (ATP-dependent RNA helicase SPB4)
- VID30 (glucose-induced degradation complex subunit VID30)
- RPT5 (proteasome regulatory particle base subunit RPT5)
- HSP82 (Hsp90 family chaperone HSP82)
- ECM16 (ATP-dependent RNA helicase ECM16)
- SET1 (histone methyltransferase SET1)
- SMC3 (cohesin subunit SMC3)
- RVB2 (RuvB family ATP-dependent DNA helicase reptin)
- RLP7 (Rlp7p)
- SBP1 (Sbp1p)
- TAF9 (chromatin modification protein)
- PHO4 (phosphate-sensing transcription factor PHO4)
- TIF4631 (translation initiation factor eIF4G)
- RIE1 (Rie1p)
- TMA46 (translation machinery-associated protein TMA46)
- VID24 (glucose-induced degradation complex subunit VID24)
- RPN11 (proteasome regulatory particle lid subunit RPN11)
- GAL4 (galactose-responsive transcription factor GAL4)
- SSB2 (Hsp70 family ATPase SSB2)
- SSB1 (Hsp70 family ATPase SSB1)
- RPN1 (proteasome regulatory particle base subunit RPN1)
- UBP3 (mRNA-binding ubiquitin-specific protease UBP3)
- CCT3 (chaperonin-containing T-complex subunit CCT3)
- GCN5 (histone acetyltransferase GCN5)
- RPN10 (proteasome regulatory particle base subunit RPN10)
- ACT1 (actin)
- DHH1 (DExD/H-box ATP-dependent RNA helicase DHH1)
- CDC20 (ubiquitin-protein transferase activating protein CDC20)
- CSE4 (centromeric DNA-binding histone H3-like protein CSE4)
- ADA2 (chromatin-binding transcription regulator ADA2)
- SPT7 (SAGA histone acetyltransferase complex subunit SPT7)
- HSP150 (heat shock protein HSP150)
- TOR1 (phosphatidylinositol kinase-related protein kinase TOR1)
- VID27 (Vid27p)
- ARP2 (actin-related protein 2)
- TMA108 (Tma108p)
- CMR1 (Cmr1p)
- SDA1 (Sda1p)
- PLP2 (Plp2p)
- HSP104 (chaperone ATPase HSP104)
- SGF29 (Sgf29p)
- BRE5 (Bre5p)
- TAF5 (chromatin modification protein)
- VAM6 (Vam6p)
- UBC
- SPT8 (SAGA complex subunit SPT8)
